microRNA: mmu-miR-5615-5p
Species: Mus musculus
Database: DIANA-TarBase v9

Targets supported by HITS-CLIP (9):
- Atp5f1a (ATP synthase F1 subunit alpha)
- Bach2 (BTB and CNC homology, basic leucine zipper transcription factor 2)
- C1qbp (complement component 1, q subcomponent binding protein)
- Grhl1 (grainyhead like transcription factor 1)
- Iqgap2 (IQ motif containing GTPase activating protein 2)
- Ppp6c (protein phosphatase 6, catalytic subunit)
- Snx17 (sorting nexin 17)
- Vcl (vinculin)
- Zbtb7b (zinc finger and BTB domain containing 7B)
